ubiquitin-like modifier activating enzyme activity
Sus scrofa, Gene Ontology annotations

Catalysis of the activation of small proteins, such as ubiquitin or ubiquitin-like proteins, through the formation of an ATP-dependent high-energy thiolester bond.

Identifier: GO:0008641
Parent terms: is a ligase activity, forming carbon-sulfur bonds; is a catalytic activity, acting on a protein; is a ATP-dependent activity
Child terms with annotated genes: ubiquitin activating enzyme activity (4); Atg12 activating enzyme activity (1); Atg8 activating enzyme activity (1); FAT10 activating enzyme activity (1); NEDD8 activating enzyme activity (2); ISG15 activating enzyme activity (1); SUMO activating enzyme activity (2); URM1 activating enzyme activity (1); UFM1 activating enzyme activity (1)
Aspect: molecular function
Evidence codes: IEA electronic annotation

Genes annotated directly: enables, IEA (11):
- A0A287A3T5
- ATG7 (autophagy related 7)
- MOCS3 (molybdenum cofactor synthesis 3)
- NAE1 (NEDD8 activating enzyme E1 subunit 1)
- SAE1 (SUMO1 activating enzyme subunit 1)
- UBA1 (ubiquitin like modifier activating enzyme 1)
- UBA2 (ubiquitin like modifier activating enzyme 2)
- UBA3 (ubiquitin like modifier activating enzyme 3)
- UBA5 (ubiquitin like modifier activating enzyme 5)
- UBA6 (ubiquitin like modifier activating enzyme 6)
- UBA7 (ubiquitin like modifier activating enzyme 7)
